Organism: Homo sapiens
Source: ChEA3 tissue library, lymphatic
Content: genes co-expressed with the factor in samples of this tissue

Co-expressed genes (300):
CDH19, PKD2L1, TJAP1, ZNF235, FRRS1, KAT8, CATSPER2, RXFP1, TTYH1, HERC5, PTCD3, ZNF335, C10orf95, TRAPPC2, ILDR1, GABRA2, DDX24, TDRD3, DNAJC24, RUFY2, ANKZF1, UNC45B, NDST2, SLC15A2, TNNT1,
TFAP2E, HAUS3, GFAP, ZNF514, ZFAND4, RPS16, CNGB1, LYG1, AC008074.1, AMPD1, TRAV16, TBC1D10A, MCF2, WASHC3, ZNF182, LPCAT4, ACAP1, RAPSN, IGLV8-61, EFCAB13, HEATR5B, CAPRIN2, HELQ, CDK20, XIRP2,
RP11-497J7.2, TBX6, PABPN1L, EPO, TMEM59, DEFB124, MYL2, IGHV5-51, RP5-874C20.8, TH, INMT-MINDY4, KCNG4, TBX19, TBP, RP11-730G20.2, TTC13, ILKAP, RP11-296A16.1, ASIP, PPP1R21, FGF1, S100A6, L3MBTL4, RP11-146E13.5, SPMIP6,
RASGEF1C, MIOS, SFTPA1, RPL28, LIX1L, PPP1R3F, RP11-548K23.11, FRMPD4, EFHB, CTD-2369P2.10, GLYATL2, AQP11, PGC, CEP63, TRAV8-2, PSPN, KLHL30, FBF1, S100A9, RP1-130H16.18, CCDC69, TMIGD3, PFN4, ZNF490, ANKRD23,
RNF145, ZNF833P, MRO, C7, SLN, RP11-578F21.6, STX4, GRIP1, RBM39, DNAAF11, ARPC4-TTLL3, CCDC154, VASP, PCYT1B, TCEANC, TRMT1L, MAP2K3, AIRIM, ADAM3A, NGLY1, PTN, SYCP3, RNPC3, AUP1, ZFAND2B,
DUSP28, FGF16, ZNF420, PRPH, MKX, TNNT2, MIER1, MAP1LC3C, MTIF3, PMP2, RNF25, PSD, LRRC23, LRRC56, LA16C-60H5.7, LMTK3, PLEKHD1, SPIN2A, PTPRN, ZNF143, CSTL1, CPEB3, ACOXL, OSMR, SECISBP2,
MSL3, SLC9B1, ZNF208, CLK4, SYN1, DOC2A, EIF1, PDILT, ZFP91-CNTF, HFM1, RP11-286N22.8, GTPBP10, FAIM2, N4BP2L1, POLG2, RP11-228M15.1, PTPRO, TRIM63, ZNF419, STMN1P1, ZNF136, ZFP37, SFTPB, CRYZL1, PARP6,
ZMYM6, RP11-472B18.1, SGSM3, FADS6, RFFL, TFAP4, MORN3, RP11-762I7.5, ZNF250, LRFN1, EBF3, PUDPP2, CCDC93, RLIMP1, NOTO, IRX6, RP11-326E7.1, GFI1B, CFAP46, RP11-540D14.8, CTC-329H14.1, RP13-383K5.4, MEMO1P1, CTD-2561J22.3, MPRIPP1,
FABP5P11, KRT8P31, RP11-261C10.8, ZFYVE9P1, RPL13AP25, TBC1D3JP, RP11-536C10.12, WASF4P, PRIMPOL, RP11-397G5.2, DNAAF8, CASP14, SH3GL1P3, CBX3P9, RP4-635A23.4, RP11-46A10.6, RPL26P19, CBX3P1, C20orf144, CRIPTOP5, FTH1P11, VILL, TCEAL6, CD81, BUD13P1,
OR14K1, RP11-121C1.1, RPL31P13, RP11-173D3.3, UNC93B3, SLC27A1, RP11-117N2.2, MLANA, ZDHHC8BP, POLR2CP1, TNNI1, TTC23L, RPL36AP48, VIP, RAP1A, QPCTL, NAP1L1P2, EIF2B4, FAM74A4, CHURC1-FNTB, C17orf67, RP11-526A4.1, ZNF780B, HK2P1, MED28P5,
AIMP1, AC068522.4, NFRKB, THRAP3P1, ASB9, C3, TEX264, ST6GALNAC2, RMC1, TMCO6, DALRD3, SFTPA2, BEGAIN, MYL10, FCN3, GU182353.5, AMPH, NOP10, CCDC120, ZNF841, GU182355.5, IGHV1OR15-3, LXN, MFGE8, CAMTA2,
RBM43, RP11-1360M22.10, NPM2, TOMM22P3, VDAC1P4, RP1-223D17.1, ADGRB3, CTC-459F4.8, SPAG7, FTH1P10, TNFRSF6B, TARS3, AC007192.4, OGA, ZNF835, ACTR5, RP11-1299A16.1, MORF4L1P6, EPHA1, PIGPP4, RP11-618P17.4, PMS1, SLC2AXP1, CTB-161J7.1, RP11-329A14.1

Transcription factor: ZNF540 (zinc finger protein 540)
